Organism: Mus musculus
Source: MSigDB 2026.2.Mm, Mammalian Phenotype Ontology

Members (5):
Bnc2 Itgb1bp1 Runx2 Tbx1 Wdr19

Set: MP_PARIETAL_BONE_HYPOPLASIA
decrease in the number of normal cells in normal arrangement in the parietal bone, typically resulting in decreased size
Exact source: MP:0004420
